Organism: Homo sapiens
Source: Enrichr library PFOCR Pathways 2023
Set type: genes read from a pathway figure of a published paper
Resource: https://pfocr.wikipathways.org/

Genes (27):
NKIRAS1 NKRF STAT1 RELB CXCL17 BCL2L14 BCL2L1 HIVEP2 RELA STAT2 TBK1 BNIPL RNF128 BAX IRF3 IL10 TRAF3 CXCL16 NCR3LG1 TRIM52 TLR6 TRAF2 CASP3 NLK NFKB1
TRAF6 TAB1

Gene set: PMC7318773 F3
Study: PMC7318773
